Organism: Dictyostelium discoideum
Source: Gene Ontology annotations
Aspect: molecular function
Evidence codes: IDA direct assay; IGI genetic interaction; IMP mutant phenotype

Genes annotated directly (4):
- gefA (Ras guanine nucleotide exchange factor): contributes to, IDA (part of cellular response to cAMP) PMID:10473630 | enables, IMP PMID:10473630
- rapA (Ras GTPase): enables, IMP (part of hyperosmotic response) PMID:12186953
- rasC (Ras GTPase): enables, IGI with rasG PMID:18180289; IMP PMID:18180289
- rasG (Ras GTPase): enables, IGI with rasC PMID:18180289; IMP PMID:18180289

GO term: guanylate cyclase activator activity
Binds to and increases the activity of guanylate cyclase.
Identifier: GO:0030250
Parent terms: is a cyclase activator activity; is a guanylate cyclase regulator activity
